microRNA set: mitochondrial endopeptidase Clp complex (GO:0009841)
Species: Homo sapiens
Database: miEAA, GO Annotations indirect mature

microRNAs (31):
hsa-let-7b-5p, hsa-miR-1343-3p, hsa-miR-1976, hsa-miR-204-3p, hsa-miR-4269, hsa-miR-4325, hsa-miR-4438, hsa-miR-4453, hsa-miR-4511, hsa-miR-4538, hsa-miR-4646-5p, hsa-miR-4722-3p, hsa-miR-4740-3p, hsa-miR-4747-5p, hsa-miR-4793-3p, hsa-miR-5089-5p, hsa-miR-5196-5p, hsa-miR-617, hsa-miR-619-5p, hsa-miR-6504-3p, hsa-miR-6506-5p, hsa-miR-6715b-5p, hsa-miR-6727-3p, hsa-miR-6742-3p, hsa-miR-6747-3p,
hsa-miR-6778-3p, hsa-miR-6783-3p, hsa-miR-6804-3p, hsa-miR-6852-5p, hsa-miR-7151-3p, hsa-miR-939-3p
